D-aminoacyl-tRNA deacylase activity
Nakaseomyces glabratus CBS 138, Gene Ontology annotations

Catalysis of the reaction: a D-aminoacyl-tRNA + H2O = a D-alpha-amino acid + a tRNA + H+.  Removal of a D-amino acid from a charged tRNA.

Identifier: GO:0051499
Parent terms: is a aminoacyl-tRNA deacylase activity
Aspect: molecular function
Evidence codes: IEA electronic annotation

Genes annotated directly (1):
- CAGL0G05610g: enables, IEA
